# negative regulation of macrophage derived foam cell differentiation

Organism: Canis lupus familiaris
Source: Gene Ontology annotations
Aspect: biological process
Evidence codes: IEA electronic annotation

Any process that decreases the rate, frequency or extent of macrophage derived foam cell differentiation. Macrophage derived foam cell differentiation is the process in which a macrophage acquires the specialized features of a foam cell. A foam cell is a type of cell containing lipids in small vacuoles and typically seen in atherosclerotic lesions, as well as other conditions.

Genes annotated directly: involved in, IEA (4):
- NFKBIA (NFKB inhibitor alpha)
- CRP (C-reactive protein)
- ITGAV (integrin subunit alpha V)
- ABCA5 (ATP binding cassette subfamily A member 5)

Identifier: GO:0010745
Parent terms: is a regulation of macrophage derived foam cell differentiation; is a negative regulation of cell differentiation
Regulates: negatively regulates macrophage derived foam cell differentiation
